Organism: Caenorhabditis elegans
Source: WormEnrichr library PPI Hubs BioGRID 2018
Set type: interaction partners of the named gene

Genes (11):
tac-1, ifa-4, T24D1.3, bub-3, lmn-1, npp-7, sas-4, klp-15, dnj-10, KPNB1, pqn-11

Gene set: npp-10
